Organism: Homo sapiens
Source: ChEA3, GTEx co-expression library
Content: the 300 genes whose expression follows the factor's most closely across GTEx samples

Co-expressed genes (300):
ZNF512 TTC14 SENP6 NPHP3 DMTF1 GFOD3P INTS3 ZRANB2 TIA1 EOLA2-DT RBM5 ARMCX4 ZBED5 ZNF83 GATAD1 PRPF3 POFUT2 NR2F2-AS1 TTLL3 POGZ N4BP2L2 LTBP3 SENP7 ZNF135 TTC28
GABPB2 PSMA3-AS1 NEK9 CEP120 POLI MAGED2 NFATC4 CEP290 U2SURP KLF3-AS1 NR2F2 ZNF514 ISLR PRDM5 AHSA2P DDX17 ADAMTS9-AS2 PNISR TSHZ3 ZNF577 EOLA1-DT RBM39 ZMAT1 CPSF6 ALG13
HEMK2 MPHOSPH8 VPS13C DUBR BBS9 ZNF660 ZBED8 ZNF665 ZNF471 ZNF140 LZTR1 ZNF226 ZNF280D CCDC66 ZNF518A WDR27 GLT8D2 NKTR MED12 RBMX ZSCAN26 WDR73 STX16 ZNF177 ZNF780B
CEP44 RBM6 TRPC1 KCNQ1OT1 METTL3 CREBZF PAXBP1 SYTL4 LAMB2 WDR19 THBS3 SF3B1 ZNF251 CCNL2 ARGLU1 TMEM8B WDR6 ZNF599 MAN2C1 SUPT7L LINC02102 SRSF1 HNRNPH3 ZNF300 ZNF10
AGPAT3 TRIM52 CLK1 MSANTD2 SLC12A4 CNTLN GSTM2 SRRM1 ZNF345 TIMP2 CDK9 SPART-AS1 CHST14 ANAPC4 SGCE ICE2 SRSF5 FKBP7 CNPY4 ZNF496 FUBP1 WDR35 LINC02021 PHC1 DDX39B
PIBF1 KHDC4 PI4KB ZNF783 PPWD1 ZNF767P PCID2 ITFG2 IFT81 EVC SUN1 CREB3L2 LENG8 RYK UNK RAB34 PLXNA3 INVS CGGBP1 ZNF618 BLOC1S2 ZNF676 COL16A1 PGAM5 ZNF638
ZNF347 COMMD6 CPSF7 MATN2 ZNF76 ZNF160 CEP95 RPL5 ARMCX2 MBTPS1 ZNF320 P3H3 AMT RXRB ZBTB26 KLHDC1 ZNF841 ANKRD10 CDAN1 MICA FBXO45 PNN ZNF136 HEMK1 MUS81
LRCH3 PHF2 BNC2 SON FBXL7 INTU NACC1 DPY19L2 ZNF354B ZNF875 WSB1 ATP8B2 ZNF454 TCF7L1 HGSNAT MTA1 TAF1C TMEM200B CLK2 ARPC5L ZNF500 ACIN1 DENND6A TNRC6A EFEMP2
RNASEH2C ZNF528 MIR100HG CDK13 TNS2 ZNF606 SETDB2 PAN2 RBM12B LETR1 MRNIP AAAS PHF3 CCDC14 ACCS NDFIP2 POP7 MON2 SPICE1 AGO3 ZKSCAN8 ABCA10 MYO15B PPIL4 ZNF582
GTF2IRD2B FGFR1 ZNF333 RBMS3 ERCC6L2 SRSF11 CD81 ZNF662 GTF2IRD2 ZMYM6 OBSL1 DVL3 DNAJC7 INPP5B MAML1 LTBP4 ZNF585B MXRA8 LZTS2 ZNF37BP FARSA B3GNT9 CALHM2 TUBA4A LUC7L
KANSL1L GLI2 MRGPRF-AS1 MDK OLFML1 E2F5 MARVELD1 THOC1 DDX5 NUMA1 TTC8 ARMCX1 TRMT10B SLC39A13 CARF TMEM35B ZKSCAN7 SMPD4 NXF1 IFT52 DBNDD1 INPPL1 VPS54 EPM2AIP1 PHIP
SF1 PPP2CA ZNF558 A2M-AS1 FIGN SLC25A21-AS1 FAM111A ZSCAN9 SMAD4 MTR PCDHB15 COMMD9 LATS1 PCED1A EFHC1 IL11RA RUSF1 IGFBP5 ZNF790-AS1 CHD6 MCUR1 DVL2 LINC01359 ZEB1-AS1 VTA1

Transcription factor: ZNF559 (zinc finger protein 559)
